WP157 Glycolysis and Gluconeogenesis
Mus musculus, miEAA, miRWalk Pathways mature

microRNAs (18):
- mmu-let-7b-5p
- mmu-miR-122-5p
- mmu-miR-136-5p
- mmu-miR-149-5p
- mmu-miR-15a-5p
- mmu-miR-181a-5p
- mmu-miR-181b-5p
- mmu-miR-19b-3p
- mmu-miR-23b-3p
- mmu-miR-24-3p
- mmu-miR-26a-5p
- mmu-miR-301b-3p
- mmu-miR-30e-5p
- mmu-miR-340-5p
- mmu-miR-34b-5p
- mmu-miR-541-5p
- mmu-miR-743a-3p
- mmu-miR-9-5p
